Organism: Drosophila melanogaster
Source: Alliance of Genome Resources curated wild-type expression

Genes expressed here (1):
- ple (pale): (adult stage, in situ reporter) PMID:26446229; (adult stage, in situ reporter) PMID:22807684; 1 more

Structure: adult dopaminergic VUM neuron of the gnathal ganglion
Unpaired adult dopaminergic intrinsic gnathal ganglion neuron whose cell body is located ventromedially in the gnathal ganglion (Marella et al., 2012; Sterne et al., 2021). It arborizes extensively in the ventroanterior area of the gnathal ganglion with presynaptic and postsynaptic terminals (Marella et al., 2012; Sterne et al., 2021). It is involved in modulating the proboscis extension response (PER) with its activity being sufficient to trigger PER (Marella et al., 2012).
Identifier: FBbt:00110128
Synonyms: adult dopaminergic SB VUM neuron; adult subesophageal ventral unpaired median dopaminergic neuron; TH-VUM; tyrosine hydroxylase ventral unpaired median neuron; VUM neuron of the dopaminergic GNG cluster
Parent terms: is a adult dopaminergic neuron of gnathal ganglion; is a unpaired neuron; is a adult subesophageal zone intrinsic neuron
